Organism: Drosophila melanogaster
Source: Gene Ontology annotations
Aspect: biological process
Evidence codes: IDA direct assay

Genes annotated directly (1):
- CNBP (CCHC-type zinc finger nucleic acid binding protein): involved in, IDA PMID:24275942

GO term: IRES-dependent translational initiation of linear mRNA
The process where translation initiation recruits the 40S ribosomal subunits via an internal ribosome entry segment (IRES) before an AUG codon is encountered in an appropriate sequence context to initiate linear mRNA translation.
Identifier: GO:0002192
Parent terms: is a cap-independent translational initiation of linear mRNA
